Organism: Homo sapiens
Source: ChEA3 tissue library, upper GI
Content: genes co-expressed with the factor in samples of this tissue

Co-expressed genes (300):
SEPTIN7P8, EEF1GP4, RP11-49P4.7, OLIG3, RP11-51C14.1, RP11-1079K10.1, ISM2, RP11-107F6.4, MTND5P28, NDUFB4P3, HNRNPCP3, RP3-401D24.1, HES5, ZFYVE9P1, CACYBPP2, AC087163.2, THRAP3P1, RP11-941H19.2, GAPDHP70, TUBBP8, SLC39A12, RP5-1099D15.1, GOLT1A, DCST2, PAX8,
MTND5P26, DCLK3, CTD-2026G22.1, SPEF1, CYREN, CUZD1, APOBEC3H, RP11-439L8.2, UQCC4, MTND4P16, TEKT2, WDR31, PMS2P10, PYROXD2, RP11-178C3.1, TMEM121, SYT8, CGA, SPDYE19P, BCAS2P2, GAGE10, RP1-168P16.3, EIF4A1P9, ZNF346, TET1P1,
FOXG1, RPS24P17, CFAP126, RP11-73B8.1, SPATC1L, ZNF487, PPP2R5C, CTD-2666L21.2, SERTM1, F13B, ATG12, USPL1, DNASE1L3, XKR7, GJC3, ABCG4, CMC4, ZNF573, VNN3P, RFLNB, BRINP1, VPS29, C11orf16, RP11-889L3.4, RP3-468K18.5,
KRT1, PRXL2C, RPL6P8, GUSBP1, MLST8, SUGP2, CCNJ, CEP104, CH507-42P11.1, WDR93, TCERG1L, MMP23A, ST8SIA5, AC104306.1, WBP11P1, AC010886.2, FNIP1, MTCP1, FAM131C, SMCO4, RPL37P6, RP11-54D18.4, RP11-478B9.2, PABPC1L, MYH15,
ARMCX5, SLC16A7, FRG2, ZNF223, RPS2P55, PIN4P1, CLCN3P1, MS4A14, NIBAN3, DDAH1, TEKT4, RP11-8L18.3, RP11-1166P10.6, SNX32, RP11-113C12.8, DDX43, DAP3P2, LRRC23, AC079781.8, DCAKD, SDHDP1, TMEM161BP1, TTC4, IFNW1, AR,
RPL29P28, RPL18AP14, ABCA17P, TIMM10, LSM5, ADGRV1, RP11-216N21.1, RP11-477E3.2, TBCAP1, MID2, C1orf141, PDXP, MRPL23, TCAF2, RP11-175B9.3, HOXB2, MRLN, CTD-2522E6.4, RP11-7G12.1, CBX3P5, PTCHD1, UQCRHL, AC008155.2, MSRB2, TATDN3,
KLB, LMBR1L, DIPK2A, RP11-270M14.1, C9orf153, GLULP5, GTPBP4, MTERF2, CTD-3214H19.4, BANF1, RP11-531F16.3, CTD-2515H24.1, ZNF670, SCML1, UTP11, SFXN2, AP000295.9, HSPD1P2, KRTAP4-16, NDUFB4P11, HSD17B1P1, VSX1, LRRC75B, AC090602.2, RFTN2,
GBE1, TOP3BP1, RPSAP54, BOD1, NDRG3, MARCKS, WSCD1, RP11-367G18.2, AKAP3, C5AR2, EID1, NARS2, CDH10, TAS2R64P, NPM1P22, AL354828.1, RPL18AP16, PRDM7, HPF1, ZNF565, DENND2B, RP4-539M6.19, CRYBB2P1, DENND10, ANKRD19P,
EBLN2, KDM4B, MACIR, MEGF6, PPFIA2, FASLG, PLCB1, SYF2, TCEAL5, DYNLT4, EFCAB7, RPS20P32, RSRC2, RP11-10D7.5, AC006011.4, RNASEH1, NPY1R, HSPA7, C8orf48, RP11-169L17.3, PNO1, SMIM7, CA6, RPS13, SERTAD3,
NR3C1, PTPRN, CYP8B1, IDNK, RPL37P3, SSR3, RP11-307I14.2, BLMH, KRT10, RP11-79E3.1, PPM1H, SUPT20H, LY9, ZNF579, QTGAL, SSX2, NPM1P25, RPS27P27, AC004019.10, INTS15, SH2D3A, ADPRS, CTC-359D24.3, PPY, MPHOSPH6,
RTBDN, ST13P18, RPL23AP3, FBXO27, CCDC13, SLC30A2, RP4-799P18.5, KLK2, FAAP20, RPL10AP2, RP3-415N12.1, ITGAE, RPL27A, RPS15AP12, GTF3AP5, EEF1GP5, ARB2A, OLA1P2, AACS, PRKN, LONP2, AKR1B10P2, RP11-256K7.1, TLR7, MORN5,
C1orf146, YWHAQP5, BIN1, RP11-618I10.1, CCDC106, UBE2A, POLM, EDN1, GNA14, MRE11, GIMAP5, TCF25, AGBL3, CTD-2301A4.3, GLDN, RP11-10F11.4, SMIM10, UPB1, ZNF644, CH17-60O17.11, IGHVII-44-2D, DECR2, SLC25A35, PDCD6IPP2, APOC4-APOC2

Transcription factor: PRDM15 (PR/SET domain 15)
